Organism: Rattus norvegicus
Source: miEAA, miRBase Seed family mature

microRNAs (1):
- rno-miR-124-5p

microRNA set: GUGUUCA
